# G protein-coupled receptor binding (GO:0001664)

Organism: Homo sapiens
Source: miEAA, GO Annotations indirect mature

microRNAs (757):
hsa-let-7a-2-3p hsa-let-7a-5p hsa-let-7b-5p hsa-let-7c-3p hsa-let-7c-5p hsa-let-7d-5p hsa-let-7e-5p hsa-let-7f-5p hsa-let-7g-3p hsa-let-7g-5p hsa-let-7i-5p hsa-miR-1-3p hsa-miR-101-3p hsa-miR-101-5p hsa-miR-103a-2-5p hsa-miR-103a-3p hsa-miR-103b hsa-miR-105-5p hsa-miR-106a-3p hsa-miR-106a-5p hsa-miR-106b-5p hsa-miR-107 hsa-miR-10a-5p hsa-miR-10b-5p hsa-miR-1178-3p
hsa-miR-1200 hsa-miR-1202 hsa-miR-1206 hsa-miR-122-5p hsa-miR-1224-3p hsa-miR-1225-3p hsa-miR-1226-3p hsa-miR-1228-3p hsa-miR-1233-5p hsa-miR-1236-3p hsa-miR-1237-5p hsa-miR-1238-3p hsa-miR-1238-5p hsa-miR-124-3p hsa-miR-1247-3p hsa-miR-1250-3p hsa-miR-125a-3p hsa-miR-125b-1-3p hsa-miR-125b-5p hsa-miR-1260a hsa-miR-1260b hsa-miR-1262 hsa-miR-127-3p hsa-miR-1270 hsa-miR-1273h-5p
hsa-miR-1276 hsa-miR-1277-5p hsa-miR-128-3p hsa-miR-1283 hsa-miR-1285-3p hsa-miR-1288-5p hsa-miR-129-1-3p hsa-miR-129-2-3p hsa-miR-129-5p hsa-miR-1290 hsa-miR-1292-5p hsa-miR-1296-3p hsa-miR-1296-5p hsa-miR-1297 hsa-miR-1302 hsa-miR-1303 hsa-miR-1304-3p hsa-miR-1305 hsa-miR-1306-5p hsa-miR-130a-3p hsa-miR-130a-5p hsa-miR-130b-3p hsa-miR-130b-5p hsa-miR-132-3p hsa-miR-1343-5p
hsa-miR-138-5p hsa-miR-141-5p hsa-miR-142-3p hsa-miR-142-5p hsa-miR-143-3p hsa-miR-146a-5p hsa-miR-146b-5p hsa-miR-1470 hsa-miR-147a hsa-miR-148a-3p hsa-miR-148b-3p hsa-miR-149-3p hsa-miR-149-5p hsa-miR-150-5p hsa-miR-151a-5p hsa-miR-152-3p hsa-miR-153-5p hsa-miR-155-3p hsa-miR-155-5p hsa-miR-15a-5p hsa-miR-15b-5p hsa-miR-16-5p hsa-miR-17-5p hsa-miR-181a-5p hsa-miR-181b-5p
hsa-miR-181c-5p hsa-miR-181d-5p hsa-miR-1827 hsa-miR-183-5p hsa-miR-185-3p hsa-miR-186-5p hsa-miR-188-3p hsa-miR-18a-3p hsa-miR-1908-5p hsa-miR-190a-3p hsa-miR-1910-3p hsa-miR-1910-5p hsa-miR-1914-3p hsa-miR-1914-5p hsa-miR-192-5p hsa-miR-193b-3p hsa-miR-193b-5p hsa-miR-194-3p hsa-miR-195-5p hsa-miR-196a-5p hsa-miR-197-3p hsa-miR-1976 hsa-miR-198 hsa-miR-19a-3p hsa-miR-19a-5p
hsa-miR-19b-1-5p hsa-miR-19b-2-5p hsa-miR-19b-3p hsa-miR-200c-3p hsa-miR-202-3p hsa-miR-202-5p hsa-miR-205-5p hsa-miR-2052 hsa-miR-208a-5p hsa-miR-208b-5p hsa-miR-20a-5p hsa-miR-20b-5p hsa-miR-21-5p hsa-miR-211-3p hsa-miR-2113 hsa-miR-2115-5p hsa-miR-2116-3p hsa-miR-2117 hsa-miR-212-3p hsa-miR-212-5p hsa-miR-214-3p hsa-miR-216a-3p hsa-miR-218-5p hsa-miR-219b-5p hsa-miR-22-3p
hsa-miR-221-3p hsa-miR-222-3p hsa-miR-223-5p hsa-miR-224-5p hsa-miR-2276-3p hsa-miR-2276-5p hsa-miR-2277-3p hsa-miR-23a-3p hsa-miR-23b-3p hsa-miR-23c hsa-miR-24-1-5p hsa-miR-24-2-5p hsa-miR-24-3p hsa-miR-2467-3p hsa-miR-25-3p hsa-miR-26a-5p hsa-miR-26b-3p hsa-miR-26b-5p hsa-miR-296-3p hsa-miR-297 hsa-miR-29a-3p hsa-miR-29b-3p hsa-miR-29c-3p hsa-miR-301a-3p hsa-miR-301b-3p
hsa-miR-302b-5p hsa-miR-302d-5p hsa-miR-3064-3p hsa-miR-3065-3p hsa-miR-30a-3p hsa-miR-30a-5p hsa-miR-30b-3p hsa-miR-30b-5p hsa-miR-30c-1-3p hsa-miR-30c-2-3p hsa-miR-30c-5p hsa-miR-30d-3p hsa-miR-30d-5p hsa-miR-30e-3p hsa-miR-30e-5p hsa-miR-31-5p hsa-miR-3119 hsa-miR-3122 hsa-miR-3126-5p hsa-miR-3130-3p hsa-miR-3140-3p hsa-miR-3150a-3p hsa-miR-3150b-3p hsa-miR-3153 hsa-miR-3156-3p
hsa-miR-3160-3p hsa-miR-3161 hsa-miR-3163 hsa-miR-3173-3p hsa-miR-3174 hsa-miR-3175 hsa-miR-3177-3p hsa-miR-3177-5p hsa-miR-3180 hsa-miR-3180-3p hsa-miR-3184-5p hsa-miR-3185 hsa-miR-3187-3p hsa-miR-3187-5p hsa-miR-3190-5p hsa-miR-3192-3p hsa-miR-3194-3p hsa-miR-3196 hsa-miR-32-3p hsa-miR-32-5p hsa-miR-3202 hsa-miR-320a-3p hsa-miR-320c hsa-miR-320d hsa-miR-324-3p
hsa-miR-324-5p hsa-miR-326 hsa-miR-328-3p hsa-miR-329-3p hsa-miR-329-5p hsa-miR-330-5p hsa-miR-331-3p hsa-miR-335-3p hsa-miR-335-5p hsa-miR-337-3p hsa-miR-338-3p hsa-miR-338-5p hsa-miR-339-5p hsa-miR-33a-3p hsa-miR-33a-5p hsa-miR-340-5p hsa-miR-342-3p hsa-miR-34a-5p hsa-miR-34c-5p hsa-miR-3606-5p hsa-miR-3609 hsa-miR-361-3p hsa-miR-361-5p hsa-miR-3612 hsa-miR-3613-3p
hsa-miR-3614-3p hsa-miR-3614-5p hsa-miR-3619-5p hsa-miR-362-3p hsa-miR-363-3p hsa-miR-3651 hsa-miR-3658 hsa-miR-365a-3p hsa-miR-365b-3p hsa-miR-3666 hsa-miR-3667-3p hsa-miR-367-3p hsa-miR-3671 hsa-miR-3674 hsa-miR-3675-3p hsa-miR-3681-3p hsa-miR-3689a-3p hsa-miR-3689b-3p hsa-miR-3689c hsa-miR-3691-3p hsa-miR-3692-3p hsa-miR-3714 hsa-miR-371a-5p hsa-miR-371b-5p hsa-miR-372-5p
hsa-miR-373-5p hsa-miR-374c-3p hsa-miR-376a-3p hsa-miR-376b-3p hsa-miR-378a-3p hsa-miR-378a-5p hsa-miR-382-3p hsa-miR-383-3p hsa-miR-3911 hsa-miR-3912-3p hsa-miR-3913-3p hsa-miR-3913-5p hsa-miR-3922-5p hsa-miR-3923 hsa-miR-3924 hsa-miR-3926 hsa-miR-3927-5p hsa-miR-3929 hsa-miR-3934-5p hsa-miR-3937 hsa-miR-3941 hsa-miR-3942-3p hsa-miR-3943 hsa-miR-3960 hsa-miR-3972
hsa-miR-409-3p hsa-miR-409-5p hsa-miR-411-5p hsa-miR-421 hsa-miR-423-3p hsa-miR-423-5p hsa-miR-424-5p hsa-miR-425-3p hsa-miR-4252 hsa-miR-4255 hsa-miR-4262 hsa-miR-4269 hsa-miR-4270 hsa-miR-4271 hsa-miR-4272 hsa-miR-4273 hsa-miR-4279 hsa-miR-4282 hsa-miR-4284 hsa-miR-4292 hsa-miR-4293 hsa-miR-4295 hsa-miR-4298 hsa-miR-4300 hsa-miR-4307
hsa-miR-4308 hsa-miR-431-5p hsa-miR-4310 hsa-miR-4317 hsa-miR-4324 hsa-miR-4328 hsa-miR-4421 hsa-miR-4424 hsa-miR-4428 hsa-miR-4433a-3p hsa-miR-4435 hsa-miR-4436b-5p hsa-miR-4441 hsa-miR-4443 hsa-miR-4450 hsa-miR-4455 hsa-miR-4458 hsa-miR-4465 hsa-miR-4469 hsa-miR-4478 hsa-miR-448 hsa-miR-4481 hsa-miR-4488 hsa-miR-4493 hsa-miR-4496
hsa-miR-449a hsa-miR-449b-5p hsa-miR-4500 hsa-miR-4502 hsa-miR-4504 hsa-miR-450a-1-3p hsa-miR-4511 hsa-miR-4514 hsa-miR-4519 hsa-miR-4523 hsa-miR-4524a-5p hsa-miR-4524b-5p hsa-miR-4530 hsa-miR-4531 hsa-miR-4533 hsa-miR-454-3p hsa-miR-455-3p hsa-miR-4635 hsa-miR-4639-3p hsa-miR-4640-3p hsa-miR-4645-3p hsa-miR-4649-3p hsa-miR-4651 hsa-miR-4654 hsa-miR-466
hsa-miR-4662a-5p hsa-miR-4667-3p hsa-miR-4667-5p hsa-miR-4668-3p hsa-miR-4668-5p hsa-miR-4672 hsa-miR-4676-5p hsa-miR-4682 hsa-miR-4683 hsa-miR-4684-5p hsa-miR-4687-3p hsa-miR-4687-5p hsa-miR-4690-3p hsa-miR-4691-5p hsa-miR-4692 hsa-miR-4697-5p hsa-miR-4700-5p hsa-miR-4701-3p hsa-miR-4701-5p hsa-miR-4706 hsa-miR-4708-5p hsa-miR-4709-5p hsa-miR-4710 hsa-miR-4711-5p hsa-miR-4712-3p
hsa-miR-4713-5p hsa-miR-4716-5p hsa-miR-4719 hsa-miR-4722-3p hsa-miR-4725-3p hsa-miR-4728-5p hsa-miR-4729 hsa-miR-4731-5p hsa-miR-4742-5p hsa-miR-4745-5p hsa-miR-4747-5p hsa-miR-4749-5p hsa-miR-4753-5p hsa-miR-4755-3p hsa-miR-4758-5p hsa-miR-4761-5p hsa-miR-4762-3p hsa-miR-4767 hsa-miR-4768-3p hsa-miR-4769-5p hsa-miR-4770 hsa-miR-4772-3p hsa-miR-4775 hsa-miR-4778-3p hsa-miR-4779
hsa-miR-4781-3p hsa-miR-4784 hsa-miR-4786-5p hsa-miR-4789-5p hsa-miR-4793-3p hsa-miR-4795-3p hsa-miR-4795-5p hsa-miR-4796-3p hsa-miR-4797-5p hsa-miR-483-3p hsa-miR-483-5p hsa-miR-484 hsa-miR-485-5p hsa-miR-486-5p hsa-miR-488-3p hsa-miR-489-3p hsa-miR-491-5p hsa-miR-493-5p hsa-miR-495-3p hsa-miR-496 hsa-miR-497-5p hsa-miR-498-5p hsa-miR-5001-3p hsa-miR-5006-5p hsa-miR-5007-5p
hsa-miR-500a-5p hsa-miR-500b-3p hsa-miR-501-5p hsa-miR-5010-3p hsa-miR-5011-5p hsa-miR-503-5p hsa-miR-505-3p hsa-miR-508-5p hsa-miR-5089-3p hsa-miR-511-3p hsa-miR-512-5p hsa-miR-513b-5p hsa-miR-514a-5p hsa-miR-516a-5p hsa-miR-5189-3p hsa-miR-5189-5p hsa-miR-518a-5p hsa-miR-5190 hsa-miR-5193 hsa-miR-5194 hsa-miR-5196-5p hsa-miR-519a-3p hsa-miR-519b-3p hsa-miR-519c-3p hsa-miR-519d-3p
hsa-miR-520d-5p hsa-miR-520g-3p hsa-miR-520h hsa-miR-524-5p hsa-miR-525-3p hsa-miR-526b-3p hsa-miR-527 hsa-miR-532-3p hsa-miR-539-5p hsa-miR-541-3p hsa-miR-542-3p hsa-miR-544b hsa-miR-545-3p hsa-miR-548ac hsa-miR-548ae-3p hsa-miR-548ah-3p hsa-miR-548ah-5p hsa-miR-548aj-3p hsa-miR-548am-3p hsa-miR-548an hsa-miR-548aq-3p hsa-miR-548au-3p hsa-miR-548b-3p hsa-miR-548bb-3p hsa-miR-548c-3p
hsa-miR-548d-3p hsa-miR-548h-3p hsa-miR-548j-3p hsa-miR-548p hsa-miR-548s hsa-miR-548x-3p hsa-miR-548z hsa-miR-5579-3p hsa-miR-5587-5p hsa-miR-5588-3p hsa-miR-5589-3p hsa-miR-5589-5p hsa-miR-5590-3p hsa-miR-5591-5p hsa-miR-567 hsa-miR-568 hsa-miR-5680 hsa-miR-5682 hsa-miR-5685 hsa-miR-5688 hsa-miR-5691 hsa-miR-5693 hsa-miR-5696 hsa-miR-5697 hsa-miR-5699-3p
hsa-miR-570-3p hsa-miR-574-5p hsa-miR-575 hsa-miR-579-3p hsa-miR-580-3p hsa-miR-582-5p hsa-miR-583 hsa-miR-587 hsa-miR-588 hsa-miR-590-3p hsa-miR-593-3p hsa-miR-593-5p hsa-miR-595 hsa-miR-602 hsa-miR-603 hsa-miR-605-3p hsa-miR-607 hsa-miR-6072 hsa-miR-6073 hsa-miR-6074 hsa-miR-6077 hsa-miR-6079 hsa-miR-608 hsa-miR-6083 hsa-miR-6088
hsa-miR-6089 hsa-miR-609 hsa-miR-6090 hsa-miR-612 hsa-miR-6126 hsa-miR-615-3p hsa-miR-616-5p hsa-miR-620 hsa-miR-625-3p hsa-miR-625-5p hsa-miR-627-5p hsa-miR-636 hsa-miR-642a-3p hsa-miR-642a-5p hsa-miR-642b-3p hsa-miR-644a hsa-miR-646 hsa-miR-6499-3p hsa-miR-650 hsa-miR-6502-3p hsa-miR-6504-3p hsa-miR-6507-3p hsa-miR-6507-5p hsa-miR-6509-3p hsa-miR-6509-5p
hsa-miR-6511a-5p hsa-miR-6512-3p hsa-miR-6513-5p hsa-miR-6516-5p hsa-miR-652-3p hsa-miR-653-5p hsa-miR-654-5p hsa-miR-656-3p hsa-miR-660-3p hsa-miR-660-5p hsa-miR-661 hsa-miR-663a hsa-miR-664a-3p hsa-miR-664b-3p hsa-miR-665 hsa-miR-670-3p hsa-miR-6715b-5p hsa-miR-6720-5p hsa-miR-6721-5p hsa-miR-6726-5p hsa-miR-6727-3p hsa-miR-6728-3p hsa-miR-6731-5p hsa-miR-6732-3p hsa-miR-6732-5p
hsa-miR-6733-3p hsa-miR-6733-5p hsa-miR-6734-3p hsa-miR-6734-5p hsa-miR-6735-3p hsa-miR-6736-5p hsa-miR-6738-5p hsa-miR-6739-5p hsa-miR-6747-3p hsa-miR-6747-5p hsa-miR-6748-5p hsa-miR-6749-3p hsa-miR-6750-5p hsa-miR-6752-5p hsa-miR-6753-5p hsa-miR-6754-5p hsa-miR-6756-5p hsa-miR-6758-3p hsa-miR-676-5p hsa-miR-6760-5p hsa-miR-6763-5p hsa-miR-6766-5p hsa-miR-6767-3p hsa-miR-6769a-5p hsa-miR-6769b-5p
hsa-miR-6771-3p hsa-miR-6772-5p hsa-miR-6776-5p hsa-miR-6777-5p hsa-miR-6778-3p hsa-miR-6778-5p hsa-miR-6779-3p hsa-miR-6779-5p hsa-miR-6780a-5p hsa-miR-6780b-5p hsa-miR-6783-5p hsa-miR-6785-5p hsa-miR-6787-5p hsa-miR-6788-3p hsa-miR-6788-5p hsa-miR-6791-3p hsa-miR-6791-5p hsa-miR-6792-3p hsa-miR-6792-5p hsa-miR-6794-3p hsa-miR-6796-3p hsa-miR-6798-5p hsa-miR-6799-5p hsa-miR-6801-3p hsa-miR-6801-5p
hsa-miR-6804-5p hsa-miR-6805-3p hsa-miR-6807-5p hsa-miR-6808-5p hsa-miR-6810-3p hsa-miR-6813-3p hsa-miR-6815-5p hsa-miR-6816-5p hsa-miR-6818-3p hsa-miR-6818-5p hsa-miR-6822-5p hsa-miR-6823-5p hsa-miR-6825-5p hsa-miR-6826-3p hsa-miR-6827-5p hsa-miR-6829-3p hsa-miR-6829-5p hsa-miR-6832-5p hsa-miR-6836-3p hsa-miR-6837-3p hsa-miR-6838-5p hsa-miR-6842-5p hsa-miR-6845-3p hsa-miR-6849-3p hsa-miR-6853-3p
hsa-miR-6857-5p hsa-miR-6859-3p hsa-miR-6860 hsa-miR-6865-5p hsa-miR-6867-5p hsa-miR-6868-3p hsa-miR-6871-3p hsa-miR-6873-5p hsa-miR-6875-5p hsa-miR-6878-3p hsa-miR-6881-3p hsa-miR-6883-5p hsa-miR-6884-5p hsa-miR-6885-3p hsa-miR-6887-3p hsa-miR-6888-5p hsa-miR-6889-5p hsa-miR-6890-3p hsa-miR-6891-3p hsa-miR-6891-5p hsa-miR-6892-3p hsa-miR-6893-5p hsa-miR-6895-3p hsa-miR-7-1-3p hsa-miR-7-2-3p
hsa-miR-7-5p hsa-miR-7106-5p hsa-miR-7110-5p hsa-miR-7113-3p hsa-miR-7113-5p hsa-miR-7152-3p hsa-miR-7156-5p hsa-miR-7157-5p hsa-miR-7159-5p hsa-miR-7160-5p hsa-miR-7162-3p hsa-miR-744-5p hsa-miR-7515 hsa-miR-759 hsa-miR-761 hsa-miR-764 hsa-miR-765 hsa-miR-766-3p hsa-miR-767-5p hsa-miR-769-5p hsa-miR-7703 hsa-miR-7847-3p hsa-miR-7850-5p hsa-miR-7853-5p hsa-miR-7854-3p
hsa-miR-7977 hsa-miR-802 hsa-miR-8064 hsa-miR-8072 hsa-miR-8081 hsa-miR-8085 hsa-miR-8089 hsa-miR-8485 hsa-miR-877-3p hsa-miR-877-5p hsa-miR-887-5p hsa-miR-9-3p hsa-miR-9-5p hsa-miR-920 hsa-miR-921 hsa-miR-922 hsa-miR-924 hsa-miR-92a-2-5p hsa-miR-92a-3p hsa-miR-92b-3p hsa-miR-92b-5p hsa-miR-93-3p hsa-miR-93-5p hsa-miR-935 hsa-miR-937-5p
hsa-miR-939-3p hsa-miR-939-5p hsa-miR-940 hsa-miR-9500 hsa-miR-96-5p hsa-miR-98-5p hsa-miR-99a-5p
